Organism: Schizosaccharomyces pombe
Source: Gene Ontology annotations
Aspect: biological process
Further genes annotated only to more specific terms: 877
Evidence codes: IDA direct assay; IEA electronic annotation

Genes annotated directly (1):
- pac1 (double-strand-specific ribonuclease Pac1): involved in, IDA PMID:8710510

Genes annotated directly: involved in, IEA (9):
- cid12 (poly(A) polymerase Cid12)
- swd2 (Set1C complex subunit Swd2.1)
- rrp6 (exosome 3'-5' exoribonuclease subunit Rrp6)
- tsn1 (translin)
- rnh201 (ribonuclease H2 complex subunit Rnh201)
- hen1 (S-adenosylmethionine-dependent methyltransferase)
- pir2 (C2H2-type zinc finger domain-containing protein)
- rex2 (RNA exonuclease)
- cbc1 (nuclear cap-binding complex large subunit)

GO term: RNA metabolic process
The cellular chemical reactions and pathways involving RNA, ribonucleic acid, one of the two main type of nucleic acid, consisting of a long, unbranched macromolecule formed from ribonucleotides joined in 3',5'-phosphodiester linkage.
Identifier: GO:0016070
Synonyms: RNA metabolism
Parent terms: is a nucleic acid metabolic process
Child terms with annotated genes: mitochondrial RNA metabolic process (33); tRNA metabolic process (168); RNA catabolic process (129); RNA modification (105); mRNA metabolic process (303); rRNA metabolic process (236); snRNA metabolic process (27); sno(s)RNA metabolic process (21); RNA biosynthetic process (757); antisense RNA metabolic process (3); RNA decapping (12)
